Organism: Homo sapiens
Source: Harmonizome dataset COMPARTMENTS Experimental Protein Localization Evidence Scores
Set type: cellular component
Association: protein-cellular component associations by integrating evidence from experimental studies
Measurement: association by data aggregation

Genes (69):
JADE1, PARP8, MEGF6, FIGNL1, N4BP1, THAP11, LACC1, ARHGAP39, CDC42, BIRC5, UBE2C, SNRNP25, CTTNBP2, STC1, LARP6, XPA, DNAJC8, CDC7, LPIN3, CCDC66, IQGAP1, PROM1, TMEM117, RFXANK, THOC1,
DESI1, PLEKHA4, PRKCI, SIN3A, ITFG2, RAB11FIP3, HMCN1, CCDC12, MTCL1, VLDLR, CFAP53, RSBN1, MUS81, NPTN, SRA1, CDCA8, B4GALNT4, FRYL, CISH, PAH, PPAT, IFT46, BCL3, ACSS3, KRR1,
CHMP5, FBXO38, NEK2, MRRF, IQCB1, IGFN1, HPF1, DTNBP1, IL32, AHSA2P, MFN1, ZBED5, RNF220, ETS1, DNAJC28, PCIF1, PSMA3, AURKB, UFSP2

Gene list: contractile ring
A cytoskeletal structure composed of filamentous protein that forms beneath the membrane of many cells or organelles, in the plane of cell or organelle division. Ring contraction is associated with centripetal growth of the membrane that divides the cytoplasm of the two daughter cells or organelles. (Gene Ontology, GO_0070938)
